Organism: Macaca mulatta
Source: Gene Ontology annotations
Aspect: biological process
Evidence codes: IEA electronic annotation

Genes annotated directly: involved in, IEA (4):
DISP1 MSC STRA6 TCF21

GO term: diaphragm development
The progression of the diaphragm over time from its initial formation to the mature structure. The diaphragm is a skeletal muscle that is responsible for contraction and expansion of the lungs.
Identifier: GO:0060539
Parent terms: is a skeletal muscle organ development; part of respiratory system development
